Organism: Xenopus laevis
Source: Alliance of Genome Resources disease annotations
Evidence codes: IEA electronic annotation

Associated genes (1):
- spout1.L (SPOUT domain containing methyltransferase 1 L homeolog): implicated via orthology, IEA based on SPOUT1 (Hsa)

Disease: neurodevelopmental disorder with poor growth, seizures, and brain abnormalities
An autosomal recessive intellectual developmental disorder characterized by poor overall growth with short stature and microcephaly, motor and speech delay, and mild-to-severely impaired intellectual development that has material basis in homozygous or compound heterozygous mutation in the SPOUT1 gene on chromosome 9q34.
Identifier: DOID:0070814
Synonyms: NEDGSB; SPOUT1-related disorder
Parent terms: is a autosomal recessive intellectual developmental disorder
